Organism: Canis lupus familiaris
Source: Gene Ontology annotations
Aspect: biological process
Evidence codes: IEA electronic annotation

Genes annotated directly (2):
- SERPINE1 (serpin family E member 1): involved in, IEA
- SNCA (synuclein alpha): involved in, IEA

GO term: negative regulation of thrombin-activated receptor signaling pathway
Any process that stops, prevents, or reduces the frequency, rate or extent of thrombin-activated receptor protein signaling pathway activity. A thrombin receptor signaling pathway is the series of molecular signals generated as a consequence of a thrombin-activated receptor binding to one of its physiological ligands.
Identifier: GO:0070495
Synonyms: negative regulation of thrombin receptor signaling pathway
Parent terms: is a negative regulation of G protein-coupled receptor signaling pathway; is a regulation of thrombin-activated receptor signaling pathway
Regulates: negatively regulates thrombin-activated receptor signaling pathway
